Organism: Homo sapiens
Source: miEAA, NPInter mature

microRNAs (9):
- hsa-miR-1224-3p
- hsa-miR-7-2-3p
- hsa-miR-1271-3p
- hsa-miR-370-3p
- hsa-miR-6835-3p
- hsa-miR-224-5p
- hsa-miR-182-3p
- hsa-miR-96-5p
- hsa-miR-27b-3p

microRNA set: NONHSAG049170
